Relations of Homo sapiens ANKRD9 in MSigDB transcription factor motif sets, through Pathway Commons

ANKRD9 has its expression controlled by SF1.